Organism: Homo sapiens
Source: DSigDB
Evidence: PubChem bioassay activity

Targets (2):
- MAPT (microtubule associated protein tau)
- TDP1 (tyrosyl-DNA phosphodiesterase 1): Potency 26.6086 uM; Potency 29.8554 uM

Compound: SB-258585
